Organism: Homo sapiens
Source: DisGeNET, all sources
Class: Neoplastic Process

Score below 0.1, mostly text-mined (12):
- ABL1 (ABL proto-oncogene 1, non-receptor tyrosine kinase)
- BCR (BCR activator of RhoGEF and GTPase)
- CDK4 (cyclin dependent kinase 4)
- EPHB2 (EPH receptor B2)
- HMBS (hydroxymethylbilane synthase)
- HMGB1 (high mobility group box 1)
- PCBP2 (poly(rC) binding protein 2)
- MAPK1 (mitogen-activated protein kinase 1)
- MAPK8 (mitogen-activated protein kinase 8)
- CXCR4 (C-X-C motif chemokine receptor 4)
- CNTNAP1 (contactin associated protein 1)
- MIR328 (microRNA 328)

Disease: Childhood Chronic Myelogenous Leukemia, BCR-ABL1 Positive
UMLS: C1327920
